Organism: Mus musculus
Source: MSigDB 2026.2.Mm, GO biological process

Members (92):
Chmp5, Tmed10, Wasl, Arfgap2, Arf1, Sec13, Pef1, Ap3d1, Prkn, Chmp4b, Tmed9, Ap3m2, Sar1a, Trappc11, Cers2, Cideb, Trappc8, Klhl12, Sec31b, Trappc1, Tmed2, Pld4, Trappc9, Slc2a4, Trappc6b,
Insig1, Ap1g1, Mia3, Arfgap3, Chmp7, Trappc6a, Chmp6, Sec24c, Snap91, Sec16a, Trappc4, Ap1s2, Chmp4c, Myo18a, Trappc10, Fabp1, S100a10, Mia2, Prkci, Trappc3, Rilp, Golph3, Sec31a, Sar1b, Axdnd1,
Vps4a, Ap3b2, Picalm, Trappc13, Sec24d, Golph3l, Trappc5, Rab1a, Anxa2, Sec23a, Snx3, Ap3s1, P2rx7, Trim72, Gbf1, Mapk15, Dnm1, Dnm2, Tfg, Sec24b, Sec24a, Btbd8, Ap2m1, Vapb, Preb,
Ap3s2, Trappc12, Tbc1d20, Cul3, Fabp2, Fnbp1l, Trappc2, Sec23b, Pld3, Vapa, Pdcd6, Surf4, Dnm3, Scap, Trappc2l, Fsip1, Lrrk2

Gene list: GOBP_VESICLE_BUDDING_FROM_MEMBRANE
vesicle budding from membrane
Exact source: GO:0006900
